# GDP-D-glucose phosphorylase activity

Organism: Canis lupus familiaris
Source: Gene Ontology annotations
Aspect: molecular function
Evidence codes: IBA biological aspect of ancestor; IEA electronic annotation

Catalysis of the reaction: GDP-alpha-D-glucose + phosphate = alpha-D-glucose-1-phosphate + GDP.

Genes annotated directly (1):
- GDPGP1 (GDP-D-glucose phosphorylase 1): enables, IEA; IBA

Identifier: GO:0080048
Synonyms: GDP:glucose-1-phosphate guanyltransferase activity; glucose-1-phosphate guanylyltransferase (GDP) activity
Parent terms: is a guanylyltransferase activity
